# PMC10227203-mmc1.pdf-6-JUN JUN

Organism: Homo sapiens
Source: Enrichr library Rummagene transcription factors
Set type: gene sets mined from supplementary tables of open-access papers
Resource: https://rummagene.com/

Genes (20):
- GZMB (granzyme B)
- TNFRSF17 (TNF receptor superfamily member 17)
- SLAMF7 (SLAM family member 7)
- APOBEC3D (apolipoprotein B mRNA editing enzyme catalytic subunit 3D)
- APOBEC3B (apolipoprotein B mRNA editing enzyme catalytic subunit 3B)
- BIRC5 (baculoviral IAP repeat containing 5)
- PLEKHF2 (pleckstrin homology and FYVE domain containing 2)
- APOBEC3H (apolipoprotein B mRNA editing enzyme catalytic subunit 3H)
- MZB1 (marginal zone B and B1 cell specific protein)
- CIITA (class II major histocompatibility complex transactivator)
- KLRD1 (killer cell lectin like receptor D1)
- APOBEC3G (apolipoprotein B mRNA editing enzyme catalytic subunit 3G)
- APOBEC3F (apolipoprotein B mRNA editing enzyme catalytic subunit 3F)
- FCGR3A (Fc gamma receptor IIIa)
- TXNDC5 (thioredoxin domain containing 5)
- KLRB1 (killer cell lectin like receptor B1)
- NKG7 (natural killer cell granule protein 7)
- GZMH (granzyme H)
- FCGR3B (Fc gamma receptor IIIb)
- GZMA (granzyme A)

Study: PMC10227203
